oligosaccharide binding
Macaca mulatta, Gene Ontology annotations

Binding to an oligosaccharide, a molecule with between two and (about) 20 monosaccharide residues connected by glycosidic linkages.

Identifier: GO:0070492
Parent terms: is a carbohydrate binding
Child terms with annotated genes: disaccharide binding (2)
Aspect: molecular function
Evidence codes: IBA biological aspect of ancestor; IEA electronic annotation; ISS sequence or structural similarity

Genes annotated directly (4):
- REG3G (regenerating family member 3 gamma): enables, IEA
- SELL (selectin L): enables, IEA; IBA; ISS
- F7GWE6: enables, IBA
- LOXL2 (lysyl oxidase like 2): enables, IEA

Genes annotated directly: enables, IBA; IEA (4):
- CHID1 (chitinase domain containing 1)
- ITLN1 (intelectin 1)
- SELE (selectin E)
- SELP (selectin P)

Further genes annotated to more specific terms (2):
LGALS12, LGALS3
